Organism: Homo sapiens
Source: miEAA, miRWalk GO mature

microRNAs (30):
- hsa-miR-196b-5p
- hsa-miR-181a-5p
- hsa-let-7b-5p
- hsa-miR-30b-5p
- hsa-miR-93-5p
- hsa-miR-16-5p
- hsa-miR-92a-3p
- hsa-let-7f-5p
- hsa-let-7i-5p
- hsa-miR-196a-5p
- hsa-miR-30d-5p
- hsa-miR-425-5p
- hsa-miR-423-3p
- hsa-miR-328-3p
- hsa-miR-484
- hsa-let-7e-3p
- hsa-miR-324-5p
- hsa-miR-155-5p
- hsa-miR-192-5p
- hsa-miR-30a-5p
- hsa-miR-17-5p
- hsa-miR-331-3p
- hsa-miR-24-3p
- hsa-miR-215-5p
- hsa-let-7c-5p
- hsa-miR-423-5p
- hsa-miR-25-3p
- hsa-miR-107
- hsa-miR-361-5p
- hsa-miR-10b-5p

microRNA set: GO0010388 cullin deneddylation
